Organism: Canis lupus familiaris
Source: Gene Ontology annotations
Aspect: biological process
Evidence codes: IEA electronic annotation

Genes annotated directly (1):
- WFS1 (wolframin ER transmembrane glycoprotein): involved in, IEA

GO term: negative regulation of type B pancreatic cell apoptotic process
Any process that stops, prevents or reduces the frequency, rate or extent of type B pancreatic cell apoptotic process.
Identifier: GO:2000675
Synonyms: negative regulation of pancreatic B cell apoptosis; negative regulation of pancreatic beta cell apoptosis
Parent terms: is a negative regulation of epithelial cell apoptotic process; is a regulation of type B pancreatic cell apoptotic process
Regulates: negatively regulates type B pancreatic cell apoptotic process
